CORO1C
Homo sapiens, Harmonizome dataset NURSA Protein-Protein Interactions

coronin, actin binding protein, 1C. This gene encodes a member of the WD repeat protein family. WD repeats are minimally conserved regions of approximately 40 amino acids typically bracketed by gly-his and trp-asp (GH-WD), which may facilitate formation of heterotrimeric or multiprotein complexes. Members of this family are involved in a variety of cellular processes, including cell cycle progression, signal transduction, apoptosis, and gene regulation. Three transcript variants encoding two different isoforms have been found for this gene. [provided by RefSeq, Feb 2013] (NCBI Entrez Gene Database, 23603)

Link: http://www.ncbi.nlm.nih.gov/gene/23603
Set type: interacting protein
Association: protein-protein associations by co-occurrence of proteins in complexes recovered using IP-MS
Measurement: protein complex by immuno-precipitation followed by mass spectrometry

Genes (4):
- NIPBL (NIPBL cohesin loading factor)
- HECTD3 (HECT domain E3 ubiquitin protein ligase 3)
- ZYX (zyxin)
- SNRPB (small nuclear ribonucleoprotein polypeptides B and B1)
